microRNA set: PPIL2
Species: Homo sapiens
Database: miEAA, NPInter mature

microRNAs (33):
hsa-miR-20b-3p, hsa-miR-31-5p, hsa-miR-744-3p, hsa-miR-296-3p, hsa-miR-25-3p, hsa-miR-485-3p, hsa-miR-582-3p, hsa-miR-339-5p, hsa-miR-129-2-3p, hsa-miR-874-3p, hsa-miR-519d-3p, hsa-miR-93-3p, hsa-miR-4273, hsa-miR-382-5p, hsa-miR-92b-3p, hsa-miR-493-5p, hsa-miR-526b-3p, hsa-miR-15b-5p, hsa-miR-412-3p, hsa-miR-223-3p, hsa-miR-92a-1-5p, hsa-miR-363-5p, hsa-miR-331-3p, hsa-miR-199b-5p, hsa-miR-335-3p,
hsa-miR-370-3p, hsa-miR-448, hsa-miR-199a-5p, hsa-miR-3118, hsa-miR-106a-3p, hsa-miR-134-5p, hsa-miR-367-3p, hsa-miR-106b-3p
